Organism: Drosophila melanogaster
Source: FlyEnrichr library GO Biological Process GeneRIF
Set type: genes linked to the term through PubMed papers that mention both

Genes (9):
br PGRP-LB PGRP-LA Raf Tl scny Atg16 Rel Crz

Set: antimicrobial peptide production (GO:0002775)
